mature conventional dendritic cell differentiation
Bos taurus, Gene Ontology annotations

The process in which antigen-activated dendritic cells acquire the specialized features of a mature conventional dendritic cell. Mature conventional dendritic cells upregulate the surface expression of MHC molecules, chemokine receptors and adhesion molecules, and increase the number of dendrites (cytoplasmic protrusions) in preparation for migration to lymphoid organs where they present antigen to T cells.

Identifier: GO:0097029
Parent terms: is a myeloid leukocyte differentiation; is a dendritic cell differentiation
Aspect: biological process
Evidence codes: IEA electronic annotation; ISS sequence or structural similarity

Genes annotated directly (2):
- F2RL1 (F2R like trypsin receptor 1): involved in, IEA; ISS
- PRTN3 (proteinase 3): involved in, IEA
